Organism: Homo sapiens
Source: Probes & Drugs

Targets (5):
- PI4K2B (phosphatidylinositol 4-kinase type 2 beta): biochemical pActivity 4.47
- PI4KB (phosphatidylinositol 4-kinase beta): biochemical pActivity 4.47
- PI4K2A (phosphatidylinositol 4-kinase type 2 alpha): biochemical pActivity 4.47
- PI4KA (phosphatidylinositol 4-kinase alpha): biochemical pActivity 4.47
- FLT3 (fms related receptor tyrosine kinase 3): inhibitor; biochemical pActivity 5.79

Compound: AH2635
